Gene list: STK25
Species: Homo sapiens
Database: Enrichr library BioPlex 2017
Set type: proteins that physically interact with the named protein or belong to its complex
Resource: http://bioplex.hms.harvard.edu/

Genes (20):
- ARL13B (ARF like GTPase 13B)
- CAB39 (calcium binding protein 39)
- CTTNBP2NL (CTTNBP2 N-terminal like)
- GOLGA2 (golgin A2)
- GORASP1 (golgi reassembly stacking protein 1)
- HBS1L (HBS1 like translational GTPase)
- KIF20A (kinesin family member 20A)
- MTMR6 (myotubularin related protein 6)
- PBX2 (PBX homeobox 2)
- PDCD10 (programmed cell death 10)
- PGCKA1 (PDCD10 and GCKIII kinases associated 1)
- PROSER2 (proline and serine rich 2)
- STK24 (serine/threonine kinase 24)
- STK26 (serine/threonine kinase 26)
- STRIP1 (striatin interacting protein 1)
- STRN (striatin)
- STRN3 (striatin 3)
- TAOK1 (TAO kinase 1)
- TAOK2 (TAO kinase 2)
- ZNF598 (zinc finger protein 598, E3 ubiquitin ligase)
